Organism: Homo sapiens
Source: GeneSigDB
Tissue: Brain
Study organism: Human
Platform: Clontech_Atlas_13K
Source paper: PMID 11156382, Table41

Genes (6):
BIN1, CRIPTO, GAB1, GUK1, KRT8, TYRO3

Signature: Brain_Huang00_11genes
Table 4. Genes repressed in low-grade astrocytomas detected by cDNA array *T  tumor; N  nontumorous brain tissue. ~Percentage of cases with less than 50% of mRNA level compared to that of control. ^EGF  epidermal growth factor; MAPK  mitogen-activated protein kinase; MEK  mitogen-activated protein/extracellular signal-regulated kinase; PKC  protein kinase C.
